# chronic asthma

Organism: Mus musculus
Source: Alliance of Genome Resources disease annotations
Evidence codes: IEA electronic annotation

An asthma that is characterized by the development of persistent airway inflammation and recurrent attacks of breathlessness and wheezing, which vary in severity and frequency.

Associated genes (3):
- Ngf (nerve growth factor): implicated via orthology, IEA based on Ngf (Rno)
- Pgap3 (post-GPI attachment to proteins 3): implicated via orthology, IEA based on PGAP3 (Hsa)
- Zpbp2 (zona pellucida binding protein 2): implicated via orthology, IEA based on ZPBP2 (Hsa)

Further genes annotated to more specific terms (95):
- Timd4 (T cell immunoglobulin and mucin domain containing 4)
- Il6 (interleukin 6)
- Rora (RAR-related orphan receptor alpha)
- Nfkbia (nuclear factor of kappa light polypeptide gene enhancer in B cells inhibitor, alpha)
- Epx (eosinophil peroxidase)
- Stip1 (stress-induced phosphoprotein 1)
- Ptger4 (prostaglandin E receptor 4 (subtype EP4))
- Npsr1 (neuropeptide S receptor 1)
- Glcci1 (glucocorticoid induced transcript 1)
- H2-K1 (histocompatibility 2, K1, K region)
- Ptgs2 (prostaglandin-endoperoxide synthase 2)
- Lrrc3c (leucine rich repeat containing 3C)
- Cdhr3 (cadherin-related family member 3)
- Phf11c (PHD finger protein 11C)
- H2-Q2 (histocompatibility 2, Q region locus 2)
- Tacr1 (tachykinin receptor 1)
- Ptgdr (prostaglandin D receptor)
- Il33 (interleukin 33)
- H2-Q8 (histocompatibility 2, Q region locus 8)
- Fasl (Fas ligand)
- H2-Ab1 (histocompatibility 2, class II antigen A, beta 1)
- Il5 (interleukin 5)
- H2-Q6 (histocompatibility 2, Q region locus 6)
- Nos1 (nitric oxide synthase 1, neuronal)
- H2-Q4 (histocompatibility 2, Q region locus 4)
- Cacng6 (calcium channel, voltage-dependent, gamma subunit 6)
- Ctnna3 (catenin alpha 3)
- H2-M10.2 (histocompatibility 2, M region locus 10.2)
- H2-T23 (histocompatibility 2, T region locus 23)
- H2-Q1 (histocompatibility 2, Q region locus 1)
- H2-M3 (histocompatibility 2, M region locus 3)
- Sema3d (sema domain, immunoglobulin domain (Ig), short basic domain, secreted, (semaphorin) 3D)
- Fas (Fas cell surface death receptor)
- Il1rl1 (interleukin 1 receptor-like 1)
- Adcy9 (adenylate cyclase 9)
- Ptgdr2 (prostaglandin D2 receptor 2)
- H2-Q7 (histocompatibility 2, Q region locus 7)
- H2-M10.4 (histocompatibility 2, M region locus 10.4)
- H2-Q10 (histocompatibility 2, Q region locus 10)
- Tnc (tenascin C)
- Hlx (H2.0-like homeobox)
- Ptger2 (prostaglandin E receptor 2 (subtype EP2))
- Il17a (interleukin 17A)
- Tap2 (transporter 2, ATP-binding cassette, sub-family B (MDR/TAP))
- Pde4d (phosphodiesterase 4D, cAMP specific)
- Ptgir (prostaglandin I receptor (IP))
- Cyp27b1 (cytochrome P450, family 27, subfamily b, polypeptide 1)
- Phf11d (PHD finger protein 11D)
- Ppia (peptidylprolyl isomerase A)
- Gc (vitamin D binding protein)
- Nos2 (nitric oxide synthase 2, inducible)
- Pkdcc (protein kinase domain containing, cytoplasmic)
- H2-Aa (histocompatibility 2, class II antigen A, alpha)
- Ifngr2 (interferon gamma receptor 2)
- Il4 (interleukin 4)
- Trpa1 (transient receptor potential cation channel, subfamily A, member 1)
- H2-Eb2 (histocompatibility 2, class II antigen E beta2)
- Ccl5 (C-C motif chemokine ligand 5)
- Ptgfr (prostaglandin F receptor)
- Hpgds (hematopoietic prostaglandin D synthase)
- Tbxa2r (thromboxane A2 receptor)
- Ltc4s (leukotriene C4 synthase)
- H2-M2 (histocompatibility 2, M region locus 2)
- Edn1 (endothelin 1)
- Cysltr2 (cysteinyl leukotriene receptor 2)
- Chit1 (chitinase 1)
- Rcbtb1 (regulator of chromosome condensation (RCC1) and BTB (POZ) domain containing protein 1)
- Il17f (interleukin 17F)
- H2-L (histocompatibility 2, D region locus L)
- H2-D1 (histocompatibility 2, D region locus 1)
- Trpv1 (transient receptor potential cation channel, subfamily V, member 1)
- Ormdl3 (ORM1-like 3 (S. cerevisiae))
- Ccr3 (C-C motif chemokine receptor 3)
- Hspa1b (heat shock protein family A (Hsp70) member 1B)
- Adrb2 (adrenergic receptor, beta 2)
- H2-M10.1 (histocompatibility 2, M region locus 10.1)
- Spink5 (serine peptidase inhibitor, Kazal type 5)
- Pcdh1 (protocadherin 1)
- Wdr36 (WD repeat domain 36)
- Alox5 (arachidonate 5-lipoxygenase)
- Ikzf3 (IKAROS family zinc finger 3)
- H2-Oa (histocompatibility 2, O region alpha locus)
- Phf11a (PHD finger protein 11A)
- Cysltr1 (cysteinyl leukotriene receptor 1)
- H2-Eb1 (histocompatibility 2, class II antigen E beta)
- Fancc (Fanconi anemia, complementation group C)
- Vdr (vitamin D (1,25-dihydroxyvitamin D3) receptor)
- Tbx21 (T-box 21)
- Phf11b (PHD finger protein 11B)
- Dennd1b (DENN domain containing 1B)
- Il7r (interleukin 7 receptor)
- Bcl2 (B cell leukemia/lymphoma 2)
- Ptger3 (prostaglandin E receptor 3 (subtype EP3))
- Phf11 (PHD finger protein 11)
- Rnase2a (ribonuclease, RNase A family, 2A (liver, eosinophil-derived neurotoxin))

Identifier: DOID:0080809
Synonyms: chronic obstructive asthma; chronic obstructive asthma with acute exacerbation; chronic obstructive asthma with status asthmaticus
Parent terms: is a asthma
Child terms with annotated genes: extrinsic asthma (52); childhood-onset asthma (30); nocturnal asthma (2); intrinsic asthma (51)
